gray platelet syndrome
Rattus norvegicus, Rat Genome Database disease ontology annotations

A blood platelet disease characterized by selective deficiency in the number and contents of platelet alpha-granules, macrothrombocytopenia, enlarged platelets, myelofibrosis, splenomegaly, and increased bleeding time that has material basis in homozygous or compound heterozygous mutation in the NBEAL2 gene on chromosome 3p21.

Identifier: DOID:0111044
Synonyms: BDPLT4; GPS; gray platelet syndromes; grey platelet syndrome; grey platelet syndromes; platelet alpha-granule deficiency
Parent terms: is a autosomal recessive disease; is a blood platelet disease; is a syndrome; is a Inherited Blood Coagulation Disease
Evidence codes: ISO sequence orthology; ISS sequence or structural similarity

Genes annotated directly (2):
- Gfi1b (growth factor independent 1B transcriptional repressor): ISO PMID:24325358
- Nbeal2 (neurobeachin-like 2): ISO from OMIM; ISO from CTD PMID:21765411; ISO from ClinVar PMID:21765411; 1 more
